immunodeficiency 98
Mus musculus, Alliance of Genome Resources disease annotations

A combined T cell and B cell immunodeficiency that is characterized by recurrent infections associated with lymphoproliferation and autoinflammation in the first decade of life and that has material basis in hemizygous mutation in the TLR8 gene on chromosome Xp22.

Identifier: DOID:0061068
Synonyms: IMD98; inflammation, neutropenia, bone marrow failure, and lymphoproliferation caused by TLR8; INFLTR8; X-linked immunodeficiency 98 with autoinflammation
Parent terms: is a X-linked recessive disease; is a combined T cell and B cell immunodeficiency; is a Hereditary Autoinflammatory Diseases
Evidence codes: IEA electronic annotation

Associated genes (1):
- Tlr8 (toll-like receptor 8): implicated via orthology, IEA based on TLR8 (Hsa)
